# JAZF1 (JAZF zinc finger 1)

Organism: Homo sapiens
Source: ChEA3, GTEx co-expression library
Content: the 300 genes whose expression follows the factor's most closely across GTEx samples

Co-expressed genes (300):
TSPAN2, SH3BGRL, MBD5, PIP4P2, SNAPC2, LRCH2, FAM13B, LINC01778, KCNMA1, RASSF3, ARHGEF25, OSTM1, ILK, HNRNPLL, RNF150, METTL24, DIXDC1, AKT3, FBXL22, YPEL5, MYL9, ZC4H2, SPOP, BAG2, RAB23,
CAMK1, PGM5, MYH11, TGFB1I1, PRUNE2, KCNMB1, LINC01798, MYLK, CNN1, PPP1R12A, RAP1A, PDLIM7, RAB31, MSRB3, MRGPRF, CSRP1, LMOD1, MECP2, HACD4, PLEKHA3, MYADM, TSPYL3, DCP1B, CC2D2A, LINC01797,
FLNA, USP3-AS1, CAMK2G, PCED1B, CALD1, LPP, MRGPRF-AS1, TLN1, PBX1, ATP2B4, FAM20B, PLEKHO1, PABPC5, RSF1, ACTN1, MTMR6, TBC1D1, CNPY4, MYOCD, DDR2, AMIGO2, ZYX, PPFIBP2, KANK2, PDZRN3,
TNFSF12, SMTN, PALLD, KATNAL1, SLMAP, PPP1R12B, MXRA7, MARVELD2, SLC36A4, MIR497HG, CNKSR1, ESRP2, CDH1, NME4, FBXO9, TMEM200B, DSTN, CRB3, ITPR1, TFE3, MYH14, KDF1, DACT3, PRRG2, TBL1X,
AP1M2, CACNA1C, CACNA1H, OCLN, PDE5A, STAT5B, BTN2A1, CBX7, ADARB1, PTBP2, DDR1, MARF1, TERF1, GLIPR2, PTCHD1, RNASEH2C, IRAG1, HS1BP3, INPP4A, RNF216-IT1, NT5DC3, TCEAL1, CDS2, SARM1, TMEM9B,
SPART, DIP2C, LINC01278, KCNQ4, LSM11, ZNF836, HDX, TES, LAT, ERBB3, EID1, USP35, MCRIP1, PJA2, INPP5A, SPINT1-AS1, SAXO6, UBE2H, ITGA1, TMEM35A, SGCE, ACTA2, TRAF4, CRYZL1, TAGLN,
NPTN, SCRIB, PDZRN4, SACK1F, C1orf210, QPCT, MYL6, PELO, UBE2Q2, INAFM1, ELMO3, FAXC, OVOL2, PCSK7, RBPMS, CCDC102A, IGSF9B, RNF41, LETM1, ZDHHC15, DBI, NBEA, SELENOM, NIBAN1, AFDN,
TOR1AIP1, COQ10B, WFDC1, SPACA6, PLEKHA7, SLC26A10P, MGARP, PCDHB10, ESRP1, FBXL7, BCL9, MRGPRD, VAMP8, VCL, ANGPTL1, RERG, MYO5B, CZIB, ZNF174, SIPA1L3, AIP, ARMCX1, INAFM2, ZCCHC18, SORBS2,
FERMT2, BCORL1, SRF, SOBP, TAF6, RASL12, F11R, PCNX1, SPINT1, CTNND1, MEIS1, LIMS2, MYO6, ARHGEF16, MOB2, PPP1R14A, APH1A, MXI1, CILK1, KLHL42, ZBTB4, TLCD1, PRSS8, SETBP1, FAM8A1,
CNNM2, THOC5, LRATD2, ATP8B2, CCDC107, TMEM252, CCN3, TNS1, REEP1, PRAF2, SACK1H, ARB2A, RGS2, GASK1B, VPS45, ERBB2, AP2M1, FLOT1, LINC01807, CDADC1, ANTXR2, CREBL2, SMIM10, NHSL2, LSR,
SPEG, PHF21A, CBLC, AKAP10, PAK4, RSRC1, TRIQK, UROD, ACTG2, ANKDD1A, GPT2, LBR, IFFO1, TSPAN18, HAND2-AS1, SAP30, MAP3K15, EMP3, G3BP1, HAND2, SPIN2B, DPYSL3, KLHL23, QARS, MIMS2,
PNMA1, DORIP1, PBX3, FHIP1A, CHIC1, TMEM134, GRHL2, BOLA3-DT, MED22, GNL3, WWC1, NXPH3, FZD7, MYBBP1A, SCNN1A, TPM2, EPC2, EPS8L2, ARHGEF5, SORBS1, CCDC69, CPED1, GNS, RCC2, MANBAL
